Organism: Sus scrofa
Source: Gene Ontology annotations
Aspect: biological process
Evidence codes: IBA biological aspect of ancestor; IEA electronic annotation; ISS sequence or structural similarity

Genes annotated directly (3):
- OTOF (otoferlin): involved in, IBA
- PTN (pleiotrophin): involved in, ISS; IEA
- USP53 (ubiquitin specific peptidase 53): involved in, IBA

Genes annotated directly: involved in, IEA (6):
ATOH7, CHRNA10, CHRNA9, MDK, SCN11A, UCN

Further genes annotated to more specific terms (5):
- HTT (huntingtin)
- NEUROG1 (neurogenin 1)
- NRXN1 (neurexin 1)
- STRA6 (signaling receptor and transporter of retinol STRA6)
- TIFAB (TIFA inhibitor)

GO term: response to auditory stimulus
Any process that results in a change in state or activity of a cell or an organism (in terms of movement, secretion, enzyme production, gene expression, etc.) as a result of an auditory stimulus.
Identifier: GO:0010996
Synonyms: response to sound; response to sound stimulus
Parent terms: is a response to mechanical stimulus
Child terms with annotated genes: auditory behavior (5)
